Organism: Homo sapiens
Source: Enrichr library Jensen DISEASES Experimental 2025
Set type: genes associated with a disease
Resource: http://diseases.jensenlab.org/

Genes (350):
HHEX GPX3 FKBP2 GUCY1A1 IL22RA1 CATSPERZ TAGAP SDF2L1 GAA PLEKHH3 FAP TRPC3 CDC37 YPEL1 SYNE2 SULT2B1 IL12RB2 IFNLR1 C1orf167 UBLCP1 FLI1 HSD3B7 LCE4A PRM3 BCAT2
ZSWIM8 ALDH2 AGTRAP ITSN1 YIPF2 MBD2 PPP2R3C EZH1 PLCL2 LCE3B KIAA2013 ABCC8 SEPTIN8 SPHK2 CAMK2G JAZF1 IFIH1 RASIP1 PYHIN1 LCE3A PPIL2 ESR2 VEGFB TNFRSF8 IFI16
LCE2D THADA PHC3 SNX32 PRM1 RNF114 RSPH3 INTS12 CAST DENND11 KAT5 FAM177A1 C6orf15 LCE1A BBS7 IGF2BP2 FDX2 TCF7L2 TMEM50B RMI2 STAT5A MUC21 FUT2 IRF4 MYOM3
MUCL3 FBXL19 DONSON B3GNT2 POLI COQ10A STARD6 TIMELESS SPATA2 AGK FNDC1 CCND2 LTA LCE1B NOS2 NCR3LG1 SLC60A2 XCL1 OSTM1 PLEKHA8 IL4 CS P3H2 GRIK2 RETREG3
NFKBIZ PDE4A MAPKAPK5 IL13 SOCS1 PSMC3IP NABP2 LCE1D FYN IFNAR1 PLOD1 SON QTRT1 GART TIMM29 FKBP14 PRDX5 BCKDK CADM3 HLA-B IZUMO1 MED30 POFUT4 RPGRIP1L LCE2C
PLAU TCF19 SPRED2 RIMBP3C COBLL1 ZC3H12C STAT2 BAD BPTF PPP1R14B NFKBIA TNIP1 COG6 PSMA6 CAVIN1 GPR137 TIGAR CLCN6 IL12B MUC22 ANKRD52 ERLIN1 SLC44A2 VARS2 CNTNAP1
RAVER1 WIPF3 CCNI2 FUT1 ATP6V1G2 ATXN2 DNM2 MICB STAT3 NDST2 TYK2 LCE2A PLCB3 ZGLP1 KAT8 YDJC SLC35D1 CDKAL1 NXPE3 GSTCD C18orf54 SLC45A1 RAD50 ACO1 APOF
PSORS1C1 LYRM9 EFEMP2 PRM2 C19orf38 TUBG2 EXOSC9 ADO PPIF MTHFR KPRP GRB14 TMED1 SLC39A5 PROX1 CHCHD1 CD86 RNF41 FAM151B CLEC16A REL DBP CCR10 STX4 GRHL3
EXOC6 EXOC2 CARM1 EGR2 NPPB PPP1R17 ARHGEF38 SLC9A8 CCNA2 ERAP2 MIP ZFYVE16 LNPEP TOPORS FAM162A ASCC3 GCA RAMP2 PAPOLG POU5F1 BCL7C NTN5 ESRRA TNFAIP3 SACK1E
LCE3E SIM1 WEE2 ICAM5 NPPA NUCB2 SEC24C KIF3A LCE3C SFTA2 SCRN1 RNASEH2C AIM2 ZNF646 LCE3D NFKBIL1 KCNH7 PAN2 DDX39B RDX CSTA RNF145 REV3L RUNX3 NEUROD6
CARD14 BLOC1S2 OVOL1 PRSS53 UBE2L3 PCSK1 KCNJ11 ETS1 RUNX1 KIF11 ERAP1 MYL6 PRORP TNP2 RPS6KA4 TP63 STX1B SGSH VKORC1 PKD2L1 PDE1C SMARCC2 FGF21 MFN2 ZMIZ1
CCDC116 LCE1C PUS10 RPL18 SEC63 LCE1F CRCT1 SNAI1 TRMT112 CCHCR1 EBF1 EIF4A3 ELMO1 MIIP BRAP LCE1E FGF23 ITPRID1 TZMP1 MUS81 LCE5A DMRTA1 MLX CRYZL1 ACAD10
DNAJC4 CTF1 ZCCHC24 TUBG1 TRAF3IP2 TMC1 TRA2B SLC30A8 AP5B1 CFL1 CA11 RNF213 SCD IL23R LCE2B HLA-C ZNF668 CNPY2 CHUK ICAM3 SEC62 CWF19L1 MCCD1 C1orf141 CASR
ICAM1 SLC26A11 XCL2 KCNK4 SPACA4 SETD1A MRPL4 ICAM4 IFNGR2 ANXA6 FTO LCE6A DNAJC28 PSORS1C2 CCDC69 CCDC88B NUDT22 GPR160 NDUFB6 HUS1B ATP6V0A1 IL23A ORAI3 MAMSTR ILF3

Gene set: PSORIASIS
